Structure: synovial cavity of hip bone
Species: Mus musculus
Database: Alliance of Genome Resources curated wild-type expression
Identifier: EMAPA:19021
Parent terms: part of acetabular region
Aspect: anatomical structure

Genes expressed here (1):
- Fn1 (fibronectin 1): (TS24, immunohistochemistry) PMID:8937746
